# psychophysiologic disorders

Organism: Homo sapiens
Source: Harmonizome dataset GAD Gene-Disease Associations
Set type: disease
Association: gene-disease associations curated from genetic association studies
Measurement: genetic association by data aggregation from genome-wide association and other genetic association studies

Genes (11):
CRH, CRHBP, CRHR1, CYP2D6, HTR2A, MC2R, NR3C1, POMC, SERPINA6, SLC6A4, TPH2
